# p53 pathway

Organism: Homo sapiens
Source: Harmonizome dataset PANTHER Pathways
Set type: pathway
Association: protein-pathway associations from curated pathways
Measurement: association by literature curation

Genes (41):
- GTSE1 (G2 and S-phase expressed 1)
- MTA2 (metastasis associated 1 family member 2)
- CDKN1A (cyclin dependent kinase inhibitor 1A)
- CDKN2D (cyclin dependent kinase inhibitor 2D)
- CDK2 (cyclin dependent kinase 2)
- TRAF2 (TNF receptor associated factor 2)
- CDKN2A (cyclin dependent kinase inhibitor 2A)
- TP53 (tumor protein p53)
- WRN (WRN RecQ like helicase)
- AKT3 (AKT serine/threonine kinase 3)
- SIN3A (SIN3 transcription regulator family member A)
- CREBBP (CREB binding lysine acetyltransferase)
- AKT1 (AKT serine/threonine kinase 1)
- HDAC1 (histone deacetylase 1)
- SFN (stratifin)
- CCNB1 (cyclin B1)
- ATR (ATR checkpoint kinase)
- SUMO1 (small ubiquitin like modifier 1)
- PML (PML nuclear body scaffold)
- MDM2 (MDM2 proto-oncogene)
- HMGB1 (high mobility group box 1)
- TP73 (tumor protein p73)
- EP300 (EP300 lysine acetyltransferase)
- KAT6B (lysine acetyltransferase 6B)
- GADD45G (growth arrest and DNA damage inducible gamma)
- AKT2 (AKT serine/threonine kinase 2)
- PTEN (phosphatase and tensin homolog)
- PIK3CA (phosphatidylinositol-4,5-bisphosphate 3-kinase catalytic subunit alpha)
- PPP2CA (protein phosphatase 2 catalytic subunit alpha)
- CCNE1 (cyclin E1)
- TP63 (tumor protein p63)
- GADD45A (growth arrest and DNA damage inducible alpha)
- KAT2B (lysine acetyltransferase 2B)
- SIRT1 (sirtuin 1)
- PDPK1 (3-phosphoinositide dependent protein kinase 1)
- ATM (ATM serine/threonine kinase)
- CHEK2 (checkpoint kinase 2)
- MDM4 (MDM4 regulator of p53)
- PPP2CB (protein phosphatase 2 catalytic subunit beta)
- GADD45B (growth arrest and DNA damage inducible beta)
- CDC25C (cell division cycle 25C)

Link: http://www.pantherdb.org/pathway/pathDetail.do?clsAccession=P00059
